Organism: Mus musculus
Source: MSigDB 2026.2.Mm, Mammalian Phenotype Ontology

Members (10):
Thrb, C2cd5, Fabp3, Plin5, Txnip, Lmbrd1, Epm2a, Thra, Abhd15, Cd36

Gene set: MP_ABNORMAL_CARDIAC_MUSCLE_CELL_GLUCOSE_UPTAKE
anomalous ability of the cells of the heart muscle to take in glucose
Exact source: MP:0004039
